# grooming behavior

Organism: Gallus gallus
Source: Gene Ontology annotations
Aspect: biological process
Evidence codes: IEA electronic annotation

The specific behavior of an organism relating to grooming, cleaning and brushing to remove dirt and parasites.

Genes annotated directly (2):
- LOC121111891 (orexigenic neuropeptide QRFP-like): involved in, IEA
- SLC1A1 (solute carrier family 1 member 1): involved in, IEA

Identifier: GO:0007625
Synonyms: grooming behaviour
Parent terms: is a behavior
